Pathway: S phase pathway
Species: Homo sapiens
Database: Rat Genome Database Pathway Ontology annotations
Description: The series of events underlying duplication of the hereditary material of the cell, forming two copies of each chromosome.
Identifier: PW:0000089
Parent terms: part of cell cycle pathway, mitotic
Evidence codes: IEA electronic annotation

Genes annotated directly (2):
- CCND1 (cyclin D1): IEA
- CDK4 (cyclin dependent kinase 4): IEA
